Organism: Mus musculus
Source: MSigDB 2026.2.Mm, GO biological process

Members (227):
Sstr1, Pml, Nr3c1, Appl1, Tcf21, Trim68, Mn1, Shq1, Or51e2, Cnot3, Nedd4, Ncoa2, Pou4f2, Pak1, Crh, Lats1, Pparg, Cnot2, Bdnf, Esr1, Carm1, Ube2i, Trip4, Dhrs3, Sstr4,
Greb1l, Lhcgr, Agrp, Vps11, Pten, Wbp2, Acsl1, Hdac1, Calcoco1, Thrb, Rxfp1, Ucn2, Bmal1, Esrrb, Ufsp2, Ncoa1, Pim1, Clock, Skp2, Hdac2, Ppargc1b, Rarb, Lmo3, Crkl, Il23r,
Trp63, Tbx1, Hdac6, Pgr, Tshr, Sfrp1, Crhr2, Dab2, Gm42742, Pias2, Sstr3, Rarg, Ppp5c, Kdm5d, Klf2, Ccdc62, Rnf14, Sstr2, Ncor2, Rnf6, Foxp1, Zfp536, Per1, Fkbp4, Rbfox2,
Padi2, Cnot1, Cyp26a1, Nr1d2, Prl, Lbh, Brca1, Ncor1, Parp1, Lats2, Srarp, Appl2, Gcgr, Strn3, Foxa1, a, Ahr, Nr5a2, Psmc3ip, Rara, Kmt2d, Nr1h3, Paqr8, Ghr, Zmiz1,
Errfi1, Klf9, Ddx5, Crebrf, Nr0b1, Ncoa3, Adipor2, Nr5a1, Fshr, Rxrg, Gh, Ostn, Heyl, Park7, Trim24, Rxfp2, Adipor1, Ren1, Ghrhr, Cry2, Cyp26b1, Nodal, Tcf7l2, Mettl21c, Isl1,
Ptf1a, Cuzd1, Crhbp, Esr2, Cdk12, Sirt1, Kdm4c, Ppara, Csnk2b, Trh, Nkx3-1, Cst11, Thra, Rxrb, Rwdd1, Tgif1, Trerf1, Snai2, Gnaq, Ctbp2, Pde3a, Kdm3a, Cyp7b1, Src, Rela,
Ep300, Daxx, Taf7, Cry1, Lancl2, Cnot9, Esrra, Usp26, Ar, Gphb5, Prkaa2, Snw1, Ghrl, Nr1h2, Vps18, Nr1d1, Hmga2, Jak2, Safb, Esrrg, Sst, Ptpn11, Prcp, Gprin3, Ntrk2,
Aldh1a3, Slc27a1, Kmt2e, Ezh2, Ddx17, Adipoq, Scgb2a2, Paqr7, Igf1, Zbtb7a, Ufl1, Dnaja1, AA986860, Thap11, Calr, Dnaaf4, Ghsr, Phb1, Actn4, Aldh1a2, Ufm1, Foxh1, Sstr5, Asxl1, Vdr,
Akap13, Ppard, Ddrgk1, Safb2, Phb2, Crhr1, Ptges3, Ubr5, Kank2, Abhd2, Rhoa, Smarca4, Ywhah, Tmf1, Prlr, Nr2c1, Nr3c2, Rxra, Prmt2, Gper1, Med1, Zdhhc7, Ube3a, Zfp366, Cyp27b1,
Ucn3, Uba5

Set: GOBP_HORMONE_MEDIATED_SIGNALING_PATHWAY
hormone-mediated signaling pathway
Exact source: GO:0009755
